network
Homo sapiens, Harmonizome dataset GeneRIF Biological Term Annotations

Set type: biological term
Association: gene-biological term associations from literature-supported statements describing functions of genes
Measurement: association by literature curation

Genes (845):
ABCB1, ABCC1, ABL1, ACTA1, ACTB, ACVR1B, ACVR2A, ADA, ADAMTS4, ADIPOQ, ADORA2A, ADRB2, AFG3L2, AFP, AGR2, AGTR1, AHR, AICDA, AKAP13, AKT1, AKT1S1, ALB, ALCAM, ANG, ANK1,
ANKK1, ANXA1, AP1AR, AP1G1, APBA2, APBA3, APOE, APP, AQP2, AR, ARF1, ARF3, ARFGAP1, ARFGEF1, ARFGEF2, ARFRP1, ARHGAP44, ARHGDIA, ARHGEF4, ARL1, ARL13B, ARL5B, ARRB1, ASNS, ATF3,
ATF4, ATF6, ATM, ATOX1, ATP2A2, ATP7A, ATXN10, ATXN7, AURKB, AVP, AZIN2, B2M, B4GALT1, BACE1, BAK1, BANF1, BARX2, BAX, BCL2, BCL3, BCR, BHLHA9, BIN1, BIRC5, BMP1,
BMPR2, BRAF, BRCA1, BRCA2, BSG, BST2, BTRC, C9orf72, CA2, CACNA1A, CALCA, CAMK2A, CAMK4, CAPN2, CASK, CASP9, CAST, CCAR2, CCL5, CCNB1, CCR5, CD244, CD276, CD300LF, CD40LG,
CD44, CD63, CD80, CDC42, CDH13, CDH5, CDK1, CDK2, CDK8, CDKN1C, CDKN2A, CDX2, CEACAM1, CEBPA, CENPA, CENPS, CEP164, CEP68, CERS6, CERT1, CFL1, CFTR, CHEK2, CHRNA4, CHRNA7,
CHST1, CLCA2, CLINT1, CLPB, CLTC, CLTCL1, CLU, CNST, COG4, COL18A1, COL23A1, COL4A3, COL4A4, COL6A3, COL9A2, COL9A3, COMT, COPS2, CORO7, CRABP2, CREB1, CRH, CRHR1, CRK, CRLF2,
CRTC2, CRYGC, CSF2, CSNK1E, CSNK2A1, CST3, CSTA, CTCF, CTNNB1, CTSB, CTSD, CTSL, CTTN, CX3CR1, CXCL1, CXCL12, CXCL2, CXCL8, CXCR1, CXCR3, CXCR4, CYCS, CYFIP1, CYFIP2, CYLD,
DAB2IP, DAPK1, DAXX, DBN1, DCBLD2, DCTN1, DDI2, DDIT3, DDX3X, DES, DIAPH1, DNAJA2, DNM1, DNM1L, DNM2, DRD2, DRD4, DSP, DTNA, DTNBP1, DYNC1H1, DYNLL1, DYNLL2, DYRK1B, DYSF,
E2F1, E2F8, EBF1, EEF1A2, EFNA3, EGFR, EGLN2, EGR1, EHD1, EHD3, EIF4G1, EIF5A, ELANE, ELAVL1, EMD, EML4, EN2, EOMES, EP300, EPB41, EPHA2, EPHB4, ERBB2, ERBB3, ERBB4,
ERG, ESR1, ESRP1, ESRP2, ESRRA, ETS1, ETS2, ETV4, EXOC7, EZH2, EZR, F13A1, F2R, F2RL1, F2RL3, F3, FAAP100, FANCB, FAS, FASLG, FBN1, FBXO5, FCER1A, FGB, FGD1,
FGD5, FGF2, FGFR1, FGFR3, FLNA, FLOT1, FLT1, FLT3, FLT4, FOS, FOXA1, FOXA2, FOXF1, FOXJ3, FOXO1, FOXO3, FOXP2, FPR2, FRMD7, FRS2, FTL, FURIN, FUS, FUT9, GABBR1,
GABRA3, GABRB3, GABRG2, GAD1, GAD2, GADD45B, GAK, GATA1, GATA3, GCC1, GCC2, GDAP1, GFAP, GFM1, GFUS, GGA1, GGA2, GGA3, GIT1, GJA1, GJB1, GJC2, GLI1, GNA12, GNA14,
GNB1, GNG2, GNRH1, GOLGA1, GOLPH3, GORASP1, GORASP2, GP1BB, GPER1, GRK3, GSK3B, GSKIP, GSTP1, GTF2H4, H3C15, HAMP, HAX1, HBB, HDAC1, HDAC4, HDAC5, HDAC6, HDC, HES6, HEY1,
HIP1, HLA-DMB, HLA-G, HLTF, HMOX1, HMOX2, HNF4A, HNRNPK, HOMER1, HOOK2, HOXA1, HSP90AA1, HSPA1A, HSPA4, HSPB1, HSPD1, HTATIP2, HTT, ICAM1, IDO1, IGF1, IGF1R, IGFBP7, IHH, IKBKE,
IL10, IL13, IL15RA, IL17A, IL1B, IL27, IL2RA, IL2RG, IL4, IL6, ILK, ING1, ING2, INPP5D, INPP5E, INS, INSL5, IPO5, IQGAP1, IRF5, IRF8, IRS1, IRS2, ITGA2, ITGA3,
ITGA5, ITGAX, ITGB1, ITGB2, IVL, JAK2, JUN, KAT5, KCNA2, KCNJ2, KCNQ1OT1, KDR, KISS1, KIT, KLF13, KLF4, KLF5, KLF6, KLF9, KLHL20, KMT2E, KNL1, KRAS, KRT1, KRT10,
KRT14, KRT18, KRT5, KRT8, KSR1, KSR2, LAMTOR5, LDB2, LEP, LEPR, LGALS3, LGR4, LGR5, LHCGR, LIAS, LIF, LMNA, LNPK, LRIF1, LTA, LTBP2, LUM, LYN, LYVE1, LZTR1,
M6PR, MAFB, MAGEA3, MAMLD1, MAOA, MAP2K7, MAP3K8, MAP6, MAPK1, MAPK14, MAPK3, MAPK8, MAPK9, MAPRE3, MAPT, MARCHF2, MAX, MBNL1, MCM7, MDM2, MECOM, MEF2C, MEN1, MET, METRN,
MFN1, MFN2, MGLL, MIF, MIR122, MIR124-1, MIR125B1, MIR130A, MIR141, MIR143, MIR145, MIR147A, MIR150, MIR17, MIR17HG, MIR183, MIR190A, MIR192, MIR193A, MIR19A, MIR200A, MIR203A, MIR205, MIR21, MIR218-1,
MIR22, MIR24-1, MIR301A, MIR31, MIR34A, MIR34C, MIR367, MIR519A1, MIR520B, MIRLET7A1, MIRLET7F1, MIS12, MMP1, MMP13, MMP14, MMP2, MMP8, MMP9, MOB1A, MON2, MPP1, MSI1, MSMB, MT-TD, MTOR,
MUC1, MUC5AC, MXD1, MXI1, MYB, MYBBP1A, MYBPC1, MYC, MYH9, MYO1B, MYO5A, MZF1, MZT2A, NANOG, NASP, NCAM1, NCBP1, NCEH1, NCOA4, NCS1, NDN, NDUFA1, NDUFV1, NEDD4, NEFL,
NEGR1, NEUROG3, NFATC1, NFE2, NFKB1, NHERF1, NLGN3, NOD2, NODAL, NOS1, NOS2, NOS3, NOTCH1, NPC1, NPM1, NPY, NQO1, NR0B2, NR1H2, NR1H4, NR2C2, NR3C1, NTRK2, NTSR1, NUMA1,
OCRL, OLIG2, OPA1, OSBP2, OSM, PACS1, PACSIN2, PALB2, PARP1, PATJ, PCOLCE, PCSK9, PDE6D, PDGFA, PDGFB, PDGFD, PDGFRB, PDPK1, PDZD7, PEBP1, PER2, PHLPP1, PIK3CG, PIKFYVE, PINK1,
PKD1, PKM, PLAU, PLAUR, PLCB3, PLCE1, PLCH2, PLD1, PLIN1, PLIN3, PML, PMP2, PODXL, POLB, POLR1G, POT1, POU5F1, PPARGC1A, PPIA, PRAME, PRKAB1, PRKACA, PRKAG2, PRKCD, PRKCH,
PRKD1, PRKD2, PRKD3, PRKDC, PRKN, PRL, PROM1, PRTN3, PSIP1, PSMC4, PTEN, PTGFR, PTGS2, PTHLH, PTK2, PTK2B, PTPN13, PTTG1, PVR, QPCT, RAB11A, RAB11FIP1, RAB13, RAB22A, RAB31,
RAB5A, RAB6A, RAB7B, RAB8A, RAC1, RAD18, RAF1, RAN, RAPGEF3, RARA, RASSF1, RASSF5, RB1, RBFOX1, RBFOX2, RBPJ, RCAN1, RCAN2, RCHY1, REEP3, REL, RELA, RGR, RGS19, RGS4,
RHBDF2, RHEB, RHO, RHOA, RHOBTB2, RHOBTB3, RIGI, RINT1, RLN1, RNF5, ROBO4, ROCK1, RORA, RPGRIP1, RPL37, RPS15, RPS20, RRBP1, RRM2, RRM2B, RTL10, RTN2, RUNX1, RUNX1T1, RUNX2,
RYR1, S100A10, S100A4, S100A6, SALL1, SAR1B, SATB1, SCN4A, SCN5A, SCYL2, SDC1, SELPLG, SEPTIN2, SEPTIN6, SEPTIN7, SERPINB5, SH3RF1, SHH, SHROOM2, SIK1, SIRT3, SKA1, SKA2, SKA3, SKP2,
SLC24A5, SLC2A4, SLC5A1, SLC6A1, SLC6A3, SLC8A1, SLIT2, SLIT3, SMCHD1, SMG5, SMG6, SMG7, SNAI1, SNAP25, SNAPIN, SNCA, SND1, SNX1, SNX2, SOCS3, SOD1, SORBS1, SOX2, SOX9, SP1,
SPAG9, SPDEF, SPG7, SPNS2, SPP1, SPPL3, SQSTM1, SRC, SREBF1, SRPX2, SSH1, SSTR2, STAT1, STAT3, STAT5A, STAT5B, STAT6, STIM1, STRA13, STX6, SUMO1, SUMO3, SUN1, SVEP1, SYNC,
SYNM, SYT1, TACR1, TACSTD2, TAL1, TBC1D20, TBC1D3, TBCB, TBX20, TBXT, TCF4, TCF7L2, TCHP, TCTN2, TEK, TERF1, TERF2, TERT, TFEB, TFRC, TGFB1, TGFB2, TGFBR1, TGFBR2, TGM2,
TGS1, TIAM2, TIMP1, TLR4, TLX1, TLX3, TMEM70, TMPO, TMPRSS2, TNF, TNFAIP6, TNFRSF11B, TNFRSF1A, TNFSF11, TNFSF13, TNFSF13B, TNNT2, TNPO1, TOP1, TOR1A, TP53, TP53BP2, TPI1, TPP2, TPX2,
TRAF6, TRAP1, TREX1, TRIM21, TRIM72, TRIP10, TSLP, TTR, TUBA4A, TYROBP, UBE2D3, UBE4B, UBTF, UHRF2, UIMC1, UPF1, USF1, USF2, USP7, VAMP3, VEGFA, VHL, VIM, VPS52, VPS53,
VPS54, VWF, WASF2, WASF3, WNK4, WNT1, WT1, WWC1, XBP1, YBX1, ZDHHC9, ZEB1, ZEB2, ZFAT, ZFP36L1, ZFP36L2, ZFYVE16, ZKSCAN3, ZNF143, ZNF804A
